EN2 (Homo sapiens): relations recorded in MSigDB transcription factor motif sets

EN2 has its expression controlled by E4F1; FOXF2; FOXL1; FOXO1; FOXO4; LEF1; MAZ; MYC; MYCN; PAX3; PAX4; POU1F1; RFX1; SOX5; SRY; TEF.